# primary autosomal recessive microcephaly 23

Organism: Drosophila melanogaster
Source: Alliance of Genome Resources disease annotations
Evidence codes: IEA electronic annotation

A primary autosomal recessive microcephaly that has material basis in homozygous mutation in the NCAPH gene on chromosome 2q11.

Associated genes (1):
- barr (barren): implicated via orthology, IEA based on NCAPH (Hsa)

Identifier: DOID:0051034
Synonyms: MCPH23
Parent terms: is a autosomal recessive primary microcephaly
